microRNA set: positive regulation of male gonad development (GO:2000020)
Species: Mus musculus
Database: miEAA, GO Annotations indirect mature

microRNAs (37):
mmu-miR-466i-3p, mmu-miR-759, mmu-miR-665-3p, mmu-miR-1199-5p, mmu-miR-145b, mmu-miR-124-5p, mmu-miR-804, mmu-miR-339-5p, mmu-miR-145a-5p, mmu-miR-92a-3p, mmu-miR-712-5p, mmu-miR-15a-5p, mmu-miR-343, mmu-miR-200b-3p, mmu-miR-124-3p, mmu-miR-200c-3p, mmu-miR-20a-5p, mmu-miR-202-5p, mmu-miR-1195, mmu-miR-329-3p, mmu-miR-17-5p, mmu-miR-10a-5p, mmu-miR-139-5p, mmu-miR-3473c, mmu-miR-19a-3p,
mmu-miR-764-3p, mmu-miR-706, mmu-miR-10b-5p, mmu-miR-130a-3p, mmu-miR-202-3p, mmu-miR-362-3p, mmu-miR-323-5p, mmu-miR-3082-5p, mmu-miR-709, mmu-miR-3089-5p, mmu-miR-5135, mmu-miR-19b-3p
